CREB5 (cAMP responsive element binding protein 5)
Homo sapiens, ChEA3 tissue library, prostate

Content: genes co-expressed with the factor in samples of this tissue

Co-expressed genes (299):
ZSWIM6, LYST, BACH2, SERTAD2, OTUD4, GAREM1, CD55, TNFAIP3, ITGB8, TPM4, C3orf52, EDN1, NFE2L2, ITGA2, HIVEP2, DST, ELK3, MACC1, ARHGAP21, SYNJ2, LHFPL2, SMCO2, NFKB1, PELI1, PTPN12,
IL7, SLC9C1, TAB2, USP53, CD44, TNFRSF21, MYO1B, CEACAM1, RASA2, PAPOLG, ETS1, RUNX2, SLC20A2, NHS, HIVEP1, SPRED2, CLDN1, CLCF1, PTGS2, TGIF1, CAB39, ARAP2, ROCK2, ETV6, SLK,
NAV2, GLIPR1, PHLDB2, GADD45A, CYLD, RPS2P44, MAPK6P3, NIPBL, ADAMTS9, PSTPIP2, SESTD1, PLCXD2, ARL14, GCSAM, LIPM, PRDM1, SMAD3, KDM7A, MET, SLFN5, GCLM, SERPINB1, PRRC2C, NAV3, LMO7,
GALNT5, BIRC3, MTUS1, RP11-640B6.1, MAST4, SGPP2, ARSJ, TRAF1, HBEGF, RBMS1, RPL7P25, ELF1, WARS1P1, KLF10, SNX9, TEAD1, SERPINB8, ZC3H12C, FMNL2, SLC14A1, TIPARP, TP53BP2, RP11-247I13.6, KLF5, LETM2,
CCL2, PMAIP1, HRH1, SGMS2, FGD6, FGF2, MXD1, TRAF3IP3, SRGAP1, WAPL, IL13RA2, HSPD1P21, CD59, WWC2, CCNJ, LYN, B3GNT5, PPP4R4, AHR, PLAUR, IRAK2, STK17A, PLAGL1, NDUFB4P11, ARHGAP42,
NFKBIA, SERAC1, GABRP, PTPRK, DAPP1, TANK, ROBO1, CCNYL1, BMP2, ACVR1, RPL36AP33, NCOA7, SLMAP, AC010733.5, RP3-389A20.5, CNOT4, PPTC7, VNN1, CXCL8, MMP3, ANO6, RASAL2, MPZL2, AIG1P1, RP11-15J10.1,
ETS2, SOX7, GCNT3, RP11-62J1.3, PLIN2, FABP5P5, RP11-385D13.1, CEP135, RAPGEF2, FLRT3, ANKRD36C, ADGRF1, SCAF4, TLR1, CCNB1IP1P2, SWAP70, KRTAP3-1, KLF3, TLE4, RCAN1, AC013444.1, DOCK5, GPRC5A, RNF217, OR2A3P,
RNF149, CD83, SACK1B, NRG1, IL33R, MYO5B, PLEKHA1, TLR2, CAMK1G, LCN2, KPNA4, FNDC3B, AC005105.2, ZBTB21, NPAS2, STX11, FBXW10B, KBTBD2, KCTD9, PDE4B, SOD2, BMAL2, KLF7, AC068491.3, RP11-113K21.3,
CLIC6, IFNA20P, RP11-1113L8.6, TRIO, INPP1, PIK3CA, RESF1, ADAD1P2, RAD51AP2, BMP2K, NOP56P3, FOXQ1, ERAP1, IFNGR1, KLF6, PITPNC1, DIS3, KDSR, JTBP1, AKIRIN2, PRKD3, ARHGEF3, IFNE, TACSTD2, HMGN1P17,
TGFB2, BRWD3, SH3D19, PITPNB, LRRC4, CCSER2, NCOA3, GLIS3, ATXN7, SIK3, CXCL1, OR5AU1, WDR95P, CLINT1, SH3RF2, SOS1, GLI3, TAF1B, DRAM1, NXPE2, RASGRP3, AC016549.1, N4BP1, CHD1, TENT5A,
NFIL3, FBXO30, POLB, PRKCE, PTPN2, LSMEM1, GPAT3, CCL7, TIAM1, MED13, HNRNPH3, RP11-530N7.2, AMPD3, GLRX, NFKBIZ, RGS17P1, FRMD6, EPS8, SPINT5P, ANXA1, TRIP12, ITGB1P1, RAET1L, PPP4R1L, ENTPD7,
TIAM2, DDX18, AC114812.10, VEZF1, CASP4, ZSCAN12P1, SYF2P2, UGT1A5, UBE2B, ARHGEF28, KIAA1549L, SP140L, ANKLE2, SCHIP1, ARHGEF35, RHBDD1, RP11-689E3.2, VSNL1, ARHGAP26, FOXN2, GAB1, INHBA, RP4-756H11.5, ANXA2
